GO term: mitochondrial respiratory chain complex II assembly
Species: Danio rerio
Database: Gene Ontology annotations
Description: The aggregation, arrangement and bonding together of a set of components to form respiratory chain complex II, in the mitochondrial inner membrane.
Identifier: GO:0034553
Parent terms: is a mitochondrial respiratory chain complex assembly; is a respiratory chain complex II assembly
Aspect: biological process
Evidence codes: IBA biological aspect of ancestor; IEA electronic annotation

Genes annotated directly (4):
- sdhaf1 (succinate dehydrogenase complex assembly factor 1): involved in, IEA
- sdhaf2 (succinate dehydrogenase complex assembly factor 2): involved in, IBA
- sdhaf3 (succinate dehydrogenase complex assembly factor 3): involved in, IEA; IBA
- sdhaf4 (succinate dehydrogenase complex assembly factor 4): involved in, IBA
